# primary methylamine oxidase activity

Organism: Sus scrofa
Source: Gene Ontology annotations
Aspect: molecular function
Evidence codes: IBA biological aspect of ancestor; IDA direct assay; IEA electronic annotation; ISS sequence or structural similarity

Catalysis of the reaction: a primary methyl amine + H2O + O2 = an aldehyde + H2O2 + NH4+.

Genes annotated directly (7):
- LOC110256000 (amine oxidase [copper-containing] 3): enables, IEA
- LOC100520329 (amine oxidase [copper-containing] 3): enables, IEA
- AOC1 (amine oxidase copper containing 1): enables, IDA PMID:8144586; IEA
- MAOA (monoamine oxidase A): enables, IEA; ISS; IBA
- AOC2 (amine oxidase copper containing 2): enables, IEA; IBA
- VCAM1 (vascular cell adhesion molecule 1): enables, IEA
- MAOB (monoamine oxidase B): enables, IEA; IBA; ISS

Further genes annotated to more specific terms (4):
DAO, IL4I1, DDO, LOC100525099

Identifier: GO:0008131
Synonyms: primary-amine:oxygen oxidoreductase (deaminating) activity
Parent terms: is a monoamine oxidase activity
Child terms with annotated genes: L-amino-acid oxidase activity (2); D-amino-acid oxidase activity (2)
